Organism: Escherichia coli K-12
Source: Gene Ontology annotations
Aspect: biological process
Evidence codes: IBA biological aspect of ancestor; IMP mutant phenotype

Genes annotated directly (1):
- dhaK (dihydroxyacetone kinase subunit K): acts upstream of or within, IMP PMID:11021910

Genes annotated directly: involved in, IBA (4):
- araD (L-ribulose-5-phosphate 4-epimerase AraD)
- sgbE (L-ribulose-5-phosphate 4-epimerase SgbE)
- ulaF (L-ribulose-5-phosphate 4-epimerase UlaF)
- ygbL (putative 3-oxo-tetronate 4-phosphate decarboxylase YgbL)

Further genes annotated to more specific terms (59):
agp, aldA, alsE, alsK, araA, araB, araC, fdhF, fruK, fucA, fucI, fucK, fucO, galE, galK, galM, galT, galU, gcd, gpmA, gpmM, hycB, hycC, hycD, hycE,
hycF, hycG, hyfB, hyfC, hyfD, hyfE, hyfF, hyfG, kdgK, kduD, kduI, lldD, manA, pfkA, rbsD, rbsK, rhaA, rhaB, rhaD, rhaM, rpe, rpiB, sgbH, ulaD, ulaE,
ulaG, uxaA, uxaB, uxaC, xylA, xylB, ydjH, yihR, yphB

GO term: monosaccharide catabolic process
The chemical reactions and pathways resulting in the breakdown of monosaccharides, polyhydric alcohols containing either an aldehyde or a keto group and between three to ten or more carbon atoms.
Identifier: GO:0046365
Synonyms: monosaccharide breakdown; monosaccharide catabolism; monosaccharide degradation
Parent terms: is a monosaccharide metabolic process; is a carbohydrate catabolic process; is a small molecule catabolic process
Child terms with annotated genes: hexose catabolic process (40); pentose catabolic process (14); D-galacturonate catabolic process (7); L-ascorbic acid catabolic process (5)
